Organism: Macaca mulatta
Source: Gene Ontology annotations
Aspect: cellular component
Evidence codes: IBA biological aspect of ancestor; IEA electronic annotation

Genes annotated directly (3):
- ERMN (ermin): is active in, IBA | located in, IEA
- MBP (myelin basic protein): is active in, IBA
- TUBB4A (tubulin beta 4A class IVa): located in, IEA

GO term: internode region of axon
An axon part that is located between the nodes of Ranvier and surrounded by compact myelin sheath.
Identifier: GO:0033269
Synonyms: internode
Parent terms: is a cellular anatomical structure; part of main axon
